# neuronopathy, distal hereditary motor, autosomal dominant 10

Organism: Homo sapiens
Source: GenCC gene-disease validity submissions

Genes (1):
- EMILIN1 (elastin microfibril interfacer 1): strong (autosomal dominant, Labcorp Genetics (formerly Invitae)) PMID:26462740 PMID:26920215; moderate (autosomal dominant, PanelApp Australia) PMID:26462740 PMID:31978608

Identifier: MONDO:0859300
